Organism: Homo sapiens
Source: miEAA, miRPathDB GO Biological process mature

microRNAs (2):
- hsa-miR-153-3p
- hsa-miR-199a-3p

microRNA set: locomotory behavior
